Organism: Homo sapiens
Source: KEA3, The Kinase Library library
Content: substrates predicted from peptide-array kinase motifs

Predicted substrates (69):
ABLIM3, ACLY, AFAP1L2, AP2B1, ARHGAP30, ARHGAP35, ARIH2, AXL, CBFB, CD22, CIRBP, DDR1, DDR2, DDX41, DLG1, DLG3, DSC2, ELMO1, ELMO2, ERBB3, ERBB4, FLT3, GTF2I, HNRNPR, HRH1,
IL6R, IQSEC1, IRS1, IRS2, IRS4, KIT, KLC2, LAT, LAX1, LPXN, LRBA, MERTK, NEDD9, NOX4, NTRK1, NTRK2, NTRK3, PALS1, PDGFRA, PM20D2, PPP2CA, PRKCD, PTK2B, PTK6, PTPN11,
SEC14L2, SEC14L3, SH2D1B, SLITRK4, SLITRK6, STK4, TET2, THADA, TIGIT, TLN1, TMOD3, TRA2B, TRIM29, TRIOBP, TRPC6, UBAP2L, USP31, VIPAS39, ZFYVE16

Kinase: JAK3 (Janus kinase 3)
